Organism: Homo sapiens
Source: Harmonizome dataset Tabula Sapiens Gene-Cell Associations
Set type: cell type
Association: gene-cell type associations by differential expression of gene across cell types
Measurement: gene expression by RNA-seq

Genes (100):
- AZU1 (azurocidin 1)
- ELANE (elastase, neutrophil expressed)
- MPO (myeloperoxidase)
- KCNE5 (potassium voltage-gated channel subfamily E regulatory subunit 5)
- PRTN3 (proteinase 3)
- GTSE1 (G2 and S-phase expressed 1)
- MS4A3 (membrane spanning 4-domains A3)
- TOP2A (DNA topoisomerase II alpha)
- PRR11 (proline rich 11)
- ASF1B (anti-silencing function 1B histone chaperone)
- KIF11 (kinesin family member 11)
- CEP55 (centrosomal protein 55)
- UBE2C (ubiquitin conjugating enzyme E2 C)
- KIF14 (kinesin family member 14)
- PLK1 (polo like kinase 1)
- HMGB2 (high mobility group box 2)
- MKI67 (marker of proliferation Ki-67)
- NUSAP1 (nucleolar and spindle associated protein 1)
- CDCA8 (cell division cycle associated 8)
- UHRF1 (ubiquitin like with PHD and ring finger domains 1)
- KIF2C (kinesin family member 2C)
- AURKB (aurora kinase B)
- NEK2 (NIMA related kinase 2)
- PRSS57 (serine protease 57)
- CENPF (centromere protein F)
- CCNA2 (cyclin A2)
- NCAPG2 (non-SMC condensin II complex subunit G2)
- CENPA (centromere protein A)
- TPX2 (TPX2 microtubule nucleation factor)
- RACGAP1 (Rac GTPase activating protein 1)
- CCNB2 (cyclin B2)
- ASPM (assembly factor for spindle microtubules)
- PRC1 (protein regulator of cytokinesis 1)
- CCNF (cyclin F)
- CDC25C (cell division cycle 25C)
- NCAPD2 (non-SMC condensin I complex subunit D2)
- SERPINB10 (serpin family B member 10)
- KIF20A (kinesin family member 20A)
- LMNB1 (lamin B1)
- CLSPN (claspin)
- KIF15 (kinesin family member 15)
- FBXO43 (F-box protein 43)
- CFP (complement factor properdin)
- TREX1 (three prime repair exonuclease 1)
- RUMY3 (RUMY family member 3)
- TROAP (trophinin associated protein)
- MTFR2 (mitochondrial fission regulator 2)
- SAPCD2 (suppressor APC domain containing 2)
- IGLL1 (immunoglobulin lambda like polypeptide 1)
- HMMR (hyaluronan mediated motility receptor)
- CENPE (centromere protein E)
- CDK1 (cyclin dependent kinase 1)
- NCAPH (non-SMC condensin I complex subunit H)
- CDCA5 (cell division cycle associated 5)
- DEPDC1B (DEP domain containing 1B)
- CENPI (centromere protein I)
- SPNS3 (SPNS lysolipid transporter 3, sphingosine-1-phosphate (putative))
- FANCI (FA complementation group I)
- BIRC5 (baculoviral IAP repeat containing 5)
- ARHGAP11A (Rho GTPase activating protein 11A)
- CDKN3 (cyclin dependent kinase inhibitor 3)
- ARHGEF39 (Rho guanine nucleotide exchange factor 39)
- NEIL3 (nei like DNA glycosylase 3)
- TNFSF13 (TNF superfamily member 13)
- CKAP2L (cytoskeleton associated protein 2L)
- RNASE3 (ribonuclease A family member 3)
- NUDT1 (nudix hydrolase 1)
- NUF2 (NUF2 component of NDC80 kinetochore complex)
- RAB44 (RAB44, member RAS oncogene family)
- NDC80 (NDC80 kinetochore complex component)
- KIFC1 (kinesin family member C1)
- FOXM1 (forkhead box M1)
- KIF18B (kinesin family member 18B)
- HJURP (Holliday junction recognition protein)
- PLK4 (polo like kinase 4)
- NCAPG (non-SMC condensin I complex subunit G)
- PTTG1 (PTTG1 regulator of sister chromatid separation, securin)
- LYZ (lysozyme)
- CDCA3 (cell division cycle associated 3)
- DLGAP5 (DLG associated protein 5)
- MND1 (meiotic nuclear divisions 1)
- SPC24 (SPC24 component of NDC80 kinetochore complex)
- ATP8B3 (ATPase phospholipid transporting 8B3)
- BRCA2 (BRCA2 DNA repair associated)
- FLT3 (fms related receptor tyrosine kinase 3)
- FAM111A (FAM111 trypsin like peptidase A)
- MS4A4E (membrane spanning 4-domains A4E)
- MXD3 (MAX dimerization protein 3)
- TACC3 (transforming acidic coiled-coil containing protein 3)
- NRM (nurim)
- CENPW (centromere protein W)
- KIF4A (kinesin family member 4A)
- BRCA1 (BRCA1 DNA repair associated)
- TK1 (thymidine kinase 1)
- KIF20B (kinesin family member 20B)
- HMGN2 (high mobility group nucleosomal binding domain 2)
- CDCA2 (cell division cycle associated 2)
- RNASE2 (ribonuclease A family member 2)
- RAD51AP1 (RAD51 associated protein 1)
- TTK (TTK protein kinase)

Set: Bone_Marrow-granulocyte
granulocyte from bone marrow associated with CL_0000094 (Tabula Sapiens)
